Factor: KMT2C (lysine methyltransferase 2C) (part 1 of 4)
Species: Homo sapiens
Database: GTRD 20.06
Method: at least one ChIP-seq meta-cluster of the factor in the promoter, -1000 to +100 bp from the transcription start site

Bound genes (10705):
A2M-AS1, A2ML1, AAAS, AADACL3, AADACP1, AADAT, AAGAB, AAK1, AAMDC, AAMP, AANAT, AAR2, AARS1, AARS2, AARSD1, ABCA11P, ABCA15P, ABCA17P, ABCA3, ABCA7, ABCB10, ABCB8, ABCB9, ABCC10, ABCC3,
ABCC4, ABCC5-AS1, ABCD1, ABCD3, ABCE1, ABCF1, ABCF2, ABHD1, ABHD11, ABHD12, ABHD13, ABHD16A, ABHD17C, ABHD18, ABHD2, ABHD8, ABI1, ABI2, ABITRAM, ABL1, ABLIM1, ABLIM2, ABR, ABRACL, ABRAXAS2,
ABTB2, AC000035.1, AC003102.1, AC004053.1, AC004156.1, AC004241.4, AC004257.1, AC004263.1, AC004706.1, AC004771.3, AC004771.4, AC004803.1, AC004825.2, AC004832.5, AC004839.2, AC004870.2, AC005008.2, AC005154.3, AC005229.4, AC005256.1, AC005332.1, AC005342.1, AC005523.1, AC005614.1, AC005696.1,
AC005736.2, AC005746.2, AC005759.1, AC005828.4, AC005837.4, AC005920.1, AC005921.2, AC006116.9, AC006238.1, AC006483.2, AC006504.7, AC007029.1, AC007250.1, AC007527.1, AC007637.1, AC007638.1, AC007686.2, AC007686.3, AC007834.1, AC007952.6, AC008429.3, AC008438.2, AC008443.4, AC008507.2, AC008572.1,
AC008676.1, AC008686.1, AC008687.3, AC008734.2, AC008735.2, AC008738.1, AC008764.5, AC008764.6, AC008897.2, AC009088.3, AC009093.4, AC009093.6, AC009097.4, AC009118.1, AC009126.1, AC009133.2, AC009133.4, AC009163.6, AC009495.3, AC009522.1, AC009570.1, AC009806.1, AC009812.1, AC009961.1, AC010198.1,
AC010201.1, AC010205.1, AC010271.2, AC010273.3, AC010319.3, AC010327.5, AC010333.3, AC010336.1, AC010487.3, AC010504.1, AC010542.2, AC010654.1, AC010735.2, AC010761.2, AC010761.6, AC010768.2, AC010976.1, AC010997.3, AC011445.2, AC011466.1, AC011468.5, AC011601.1, AC011731.1, AC011815.1, AC012065.1,
AC012313.7, AC012317.1, AC012358.3, AC012363.2, AC012501.2, AC012531.1, AC012557.1, AC012560.1, AC012564.1, AC012615.1, AC012615.4, AC013394.1, AC013565.3, AC015712.7, AC015726.2, AC015795.1, AC015802.4, AC015802.5, AC015849.2, AC015912.3, AC016257.1, AC016773.1, AC016831.1, AC017002.1, AC017083.1,
AC017104.1, AC018442.2, AC018521.2, AC018521.3, AC018558.1, AC018607.1, AC018653.1, AC018690.1, AC019254.1, AC020765.2, AC020910.5, AC020922.4, AC020934.2, AC020978.4, AC021016.3, AC021506.1, AC022007.1, AC022098.4, AC022154.1, AC022201.2, AC022364.1, AC022509.4, AC022511.1, AC022613.2, AC023509.3,
AC025162.2, AC025262.1, AC025283.2, AC025287.2, AC025766.1, AC026191.1, AC026202.2, AC026458.2, AC026461.3, AC026620.1, AC026803.1, AC027031.2, AC027237.4, AC027277.2, AC027307.1, AC027449.1, AC027682.4, AC027682.6, AC027801.1, AC034102.3, AC040170.1, AC040904.1, AC044839.2, AC044849.1, AC051619.8,
AC053503.5, AC062015.1, AC063923.2, AC064801.1, AC064805.1, AC064836.3, AC067750.1, AC067930.1, AC068205.2, AC068234.3, AC068389.2, AC068473.5, AC068724.1, AC068790.6, AC069120.1, AC069148.1, AC069213.1, AC073263.1, AC073263.2, AC073283.2, AC073314.1, AC073389.1, AC073842.2, AC073957.1, AC078777.1,
AC078846.1, AC078850.2, AC078883.2, AC078929.1, AC079305.1, AC079305.3, AC079313.2, AC079340.1, AC079384.1, AC079447.1, AC079760.1, AC083801.2, AC083843.2, AC083880.1, AC084018.1, AC084018.2, AC084346.1, AC087239.1, AC087289.2, AC087289.5, AC087388.1, AC087521.3, AC087620.1, AC087623.1, AC090115.1,
AC090206.1, AC090844.2, AC091045.1, AC091271.1, AC091544.4, AC091820.2, AC092067.1, AC092117.1, AC092171.4, AC092279.1, AC092634.4, AC092653.1, AC092687.2, AC092718.4, AC092720.1, AC092807.2, AC092807.3, AC092944.1, AC093083.1, AC093503.1, AC093512.1, AC093620.1, AC093904.1, AC095057.3, AC096920.1,
AC097372.1, AC097532.2, AC097639.1, AC098850.2, AC098934.4, AC099343.2, AC099518.2, AC099524.1, AC099541.1, AC100778.3, AC100793.2, AC100835.1, AC103724.3, AC104187.1, AC104461.1, AC104506.1, AC104521.1, AC104532.2, AC104653.2, AC104662.2, AC105206.1, AC106028.2, AC106037.3, AC106791.2, AC107884.2,
AC108002.1, AC108134.2, AC108142.1, AC108673.2, AC108751.4, AC110285.6, AC110769.2, AC112220.2, AC112236.2, AC112907.3, AC113398.2, AC113608.2, AC114271.1, AC114316.1, AC114489.1, AC114730.1, AC114956.1, AC116036.2, AC117383.1, AC117394.2, AC118553.1, AC118755.1, AC118755.2, AC119427.1, AC120024.1,
AC121761.2, AC123595.1, AC123595.2, AC124067.2, AC124067.4, AC124069.1, AC124276.1, AC124861.1, AC124944.1, AC125494.1, AC125603.1, AC125613.1, AC126118.1, AC126407.1, AC126696.1, AC126763.1, AC127002.2, AC127522.1, AC128687.2, AC131391.1, AC132872.1, AC133550.3, AC134349.1, AC134772.1, AC135050.5,
AC135279.4, AC135371.1, AC137590.2, AC138207.4, AC142472.1, AC144450.1, AC145124.1, AC145285.3, AC145423.3, AC231533.1, AC233992.3, AC242426.2, AC242426.3, AC243585.2, AC243829.2, AC243960.3, AC245014.3, AC245052.1, AC245884.8, AC254633.1, ACAA1, ACAA2, ACACA, ACAD8, ACADM,
ACADSB, ACADVL, ACAP1, ACAP2, ACAP3, ACAT1, ACBD4, ACBD5, ACCS, ACD, ACER1, ACER3, ACIN1, ACLY, ACO2, ACOT13, ACOT7, ACOT8, ACOT9, ACOX1, ACOX3, ACP1, ACP2, ACP3, ACP6,
ACSL3, ACSM3, ACSS1, ACSS2, ACTA2-AS1, ACTB, ACTG1, ACTG1P15, ACTG1P25, ACTMAP, ACTN1, ACTN1-DT, ACTN3, ACTN4, ACTR10, ACTR2, ACTR3, ACTR3C, ACTR5, ACTR6, ACTR8, ACVR1, ACVR2A, ACVR2B-AS1, ACY3,
ACYP2, AD000671.3, ADAD2-AS1, ADAM11, ADAM15, ADAM17, ADAM22, ADAMTS3, ADAMTS6, ADAMTS7P4, ADAMTSL3, ADAMTSL4, ADAMTSL5, ADAP1, ADAP2, ADARB1, ADAT1, ADAT2, ADAT3, ADCK5, ADCY7, ADD1, ADD3, ADGRE3, ADGRE5,
ADGRF4, ADGRG1, ADGRG6, ADGRL1, ADGRL2, ADGRV1, ADH5, ADIPOQ, ADIRF, ADISSP, ADK, ADNP, ADNP2, ADO, ADORA1, ADPGK, ADPRH, ADPRHL1, ADPRS, ADRA1B, ADRM1, ADSS2, ADTRP, AEBP1, AEBP2,
AEN, AF111167.1, AF129075.2, AF129408.1, AFAP1, AFF1, AFF4, AFF4-DT, AFG1L, AFG2A, AFG3L2, AFP, AFTPH, AGA, AGAP1, AGAP3, AGBL3, AGFG1, AGK, AGK-DT, AGL, AGO1, AGO2, AGO3, AGO4,
AGPAT1, AGPAT2, AGPAT4, AGPAT5, AGPS, AGPS-DT, AGR3, AGRN, AGTPBP1, AGTRAP, AHCTF1, AHCY, AHCYL1, AHCYL2, AHI1, AHI1-DT, AHNAK, AHNAK2, AHSA1, AIFM1, AIG1, AIRIM, AJ003147.2, AJ009632.2, AJUBA,
AK2, AK5, AK6, AK7, AK8, AKAP1, AKAP1-DT, AKAP10, AKAP11, AKAP12, AKAP13, AKAP2, AKAP8, AKAP8L, AKAP9, AKIRIN1, AKIRIN2, AKNAD1, AKR1A1, AKR1C4, AKT1, AKT1S1, AKT2, AKT3, AKTIP,
AL008635.1, AL008721.2, AL020996.1, AL020997.2, AL021578.1, AL021878.2, AL022313.2, AL022315.1, AL022724.2, AL023806.1, AL031432.3, AL031665.2, AL033384.1, AL033528.2, AL034374.1, AL034428.1, AL035420.3, AL049597.2, AL049780.2, AL049840.4, AL080317.1, AL109811.4, AL118558.3, AL121790.2, AL121820.2,
AL121890.5, AL121906.1, AL122125.1, AL132712.1, AL132801.1, AL133304.1, AL133481.1, AL133551.1, AL135902.2, AL135905.1, AL136298.1, AL136301.1, AL136361.1, AL136376.1, AL137802.2, AL137856.1, AL138760.1, AL138762.1, AL138831.1, AL138831.2, AL138995.1, AL139035.1, AL139246.4, AL139246.5, AL139280.1,
AL139286.2, AL139288.1, AL139412.1, AL139420.2, AL157392.3, AL157392.5, AL157400.5, AL157709.1, AL157813.1, AL157888.1, AL157904.1, AL158152.2, AL158835.2, AL158847.1, AL160291.1, AL160313.1, AL161638.2, AL161640.1, AL161668.1, AL161729.1, AL161756.1, AL161772.1, AL161785.3, AL161937.1, AL162171.1,
AL162231.2, AL162311.3, AL162386.2, AL163953.1, AL353622.2, AL353708.1, AL353708.3, AL353771.1, AL353803.4, AL354892.1, AL354919.2, AL355001.2, AL355310.1, AL355803.1, AL356310.1, AL356441.1, AL356488.2, AL356859.1, AL357033.3, AL357314.1, AL357673.2, AL358472.4, AL358933.1, AL359182.1, AL359258.2,
AL359397.1, AL359636.1, AL359706.1, AL359710.1, AL359711.2, AL360012.1, AL360268.1, AL360268.2, AL365203.2, AL365295.1, AL365436.2, AL390294.1, AL391421.1, AL392046.1, AL442128.2, AL449266.1, AL449423.1, AL450468.2, AL451069.2, AL451085.1, AL512598.1, AL512625.2, AL513211.1, AL513320.1, AL513523.3,
AL590666.3, AL590787.1, AL590822.1, AL592146.1, AL592430.2, AL592431.2, AL596094.1, AL596247.1, AL627171.1, AL645608.1, AL645939.4, AL645941.1, AL662884.1, AL691403.2, AL691482.3, AL732314.6, ALAD, ALAS1, ALCAM, ALDH16A1, ALDH1A2, ALDH1L2, ALDH3A2, ALDH3B1, ALDH3B2,
ALDH4A1, ALDH6A1, ALDH7A1, ALDOA, ALG1, ALG10, ALG10B, ALG11, ALG12, ALG13, ALG2, ALG5, ALG6, ALKBH2, ALKBH3-AS1, ALKBH4, ALKBH5, ALKBH6, ALKBH8, ALMS1, ALOXE3, ALPL, ALS2, AMACR, AMD1,
AMDHD2, AMFR, AMN1, AMN1-AS1, AMOTL1, AMOTL2, AMPD2, AMPD3, AMZ2, AMZ2P1, ANAPC10, ANAPC13, ANAPC15, ANAPC16, ANAPC2, ANAPC4, ANAPC5, ANAPC7, ANG, ANGEL1, ANGPTL4, ANK3, ANKAR, ANKEF1, ANKFY1,
ANKHD1, ANKHD1-DT, ANKHD1-EIF4EBP3, ANKMY1, ANKMY2, ANKRA2, ANKRD1, ANKRD10, ANKRD11, ANKRD11-AS2, ANKRD12, ANKRD13A, ANKRD13B, ANKRD13C, ANKRD13C-DT, ANKRD13D, ANKRD16, ANKRD17, ANKRD17-DT, ANKRD18B, ANKRD2, ANKRD20A5P, ANKRD22, ANKRD23, ANKRD24,
ANKRD26, ANKRD28, ANKRD33B, ANKRD36, ANKRD37, ANKRD39, ANKRD40, ANKRD42, ANKRD42-DT, ANKRD50, ANKRD52, ANKRD54, ANKRD55-AS1, ANKRD6, ANKS1B, ANKS3, ANKS6, ANKUB1, ANKZF1, ANLN, ANO10, ANO3, ANO6, ANO8, ANP32A,
ANP32B, ANP32E, ANTXR2, ANTXRL, ANXA1, ANXA11, ANXA13, ANXA2, ANXA2R, ANXA4, ANXA5, ANXA6, ANXA9, AOAH, AOPEP, AOX1, AOX2P, AP000347.2, AP000432.1, AP000640.1, AP000769.2, AP000781.1, AP000864.1, AP000892.1, AP000936.1,
AP001062.2, AP001107.3, AP001107.5, AP001160.2, AP001178.1, AP001267.1, AP001363.2, AP001412.1, AP001432.1, AP001437.1, AP001596.1, AP002761.2, AP002761.4, AP003064.2, AP003419.2, AP003500.1, AP004609.1, AP005264.1, AP005329.3, AP005432.2, AP006621.1, AP1AR, AP1B1, AP1G1, AP1M1,
AP1M2, AP1S1, AP1S2, AP2A2, AP2B1, AP2M1, AP2S1, AP3B1, AP3D1, AP3M1, AP3M2, AP3S1, AP3S2, AP4B1, AP4E1, AP4M1, AP4S1, AP5B1, AP5M1, AP5S1, AP5Z1, APBA3, APBB2, APBB3, APC,
APC2, APEH, APEX1, APH1A, APH1B, API5, APIP, APLF, APLP1, APOA1, APOBEC3B, APOBEC3F, APOBEC3G, APOE, APOLD1, APOO, APP, APP-DT, APPL2, APRT, APTR, APTX, AQP1, AQP2, AQP3,
AQP5, AQP5-AS1, AQP7, AQR, ARAP1, ARAP2, ARB2A, AREL1, ARF3, ARF4, ARFGAP1, ARFGAP3, ARFGEF1, ARFGEF1-DT, ARFGEF3, ARFIP1, ARHGAP1, ARHGAP11B-DT, ARHGAP12, ARHGAP17, ARHGAP18, ARHGAP19, ARHGAP19-SLIT1, ARHGAP21, ARHGAP22,
ARHGAP24, ARHGAP26, ARHGAP27, ARHGAP29, ARHGAP32, ARHGAP4, ARHGAP5, ARHGDIB, ARHGEF1, ARHGEF10, ARHGEF11, ARHGEF12, ARHGEF17-AS1, ARHGEF19, ARHGEF2, ARHGEF2-AS2, ARHGEF26, ARHGEF26-AS1, ARHGEF38, ARID1A, ARID1B, ARID2, ARID3A, ARID3B, ARID4A,
ARID5A, ARID5B, ARIH1, ARIH2, ARK2N, ARL1, ARL13A, ARL13B, ARL14, ARL14EP, ARL14EPL, ARL14EPP1, ARL16, ARL2BP, ARL3, ARL4A, ARL5A, ARL5B, ARL6, ARL6IP1, ARL6IP5, ARL6IP6, ARL8B, ARLN, ARMC1,
ARMC10, ARMC2, ARMC3, ARMC5, ARMC9, ARMH1, ARMH3, ARMH4, ARNT, ARPC2, ARPC4, ARPC4-TTLL3, ARPC5, ARPC5L, ARPP19, ARRB2, ARRDC1, ARRDC1-AS1, ARRDC2, ARRDC3, ARRDC3-AS1, ARRDC4, ARSD, ARSK, ARSL,
ART1, ARVCF, ASAH1, ASAP1, ASAP3, ASB6, ASB7, ASB9, ASCC1, ASCC2, ASCL2, ASCL4, ASF1A, ASH1L, ASH2L, ASNSD1, ASPH, ASPHD1, ASPSCR1, ASTE1, ASXL1, ASXL2, ATAD2, ATAD2B, ATAD3A,
ATAD3B, ATAT1, ATF1, ATF2, ATF3, ATF6, ATF6-DT, ATF7, ATF7-NPFF, ATF7IP, ATG10, ATG101, ATG12, ATG13, ATG14, ATG16L1, ATG16L2, ATG2A, ATG3, ATG4B, ATG4C, ATG5, ATG7, ATG9A, ATIC,
ATL1, ATL2, ATL3, ATMIN, ATN1, ATOSA, ATOSB, ATP10D, ATP11A, ATP13A1, ATP13A2, ATP13A3, ATP1B1, ATP1B3, ATP2A2, ATP2B1, ATP2B1-AS1, ATP2B4, ATP2C1, ATP2C2, ATP5F1A, ATP5F1B, ATP5F1C, ATP5F1D, ATP5MC2,
ATP5MC3, ATP5ME, ATP5MF, ATP5MF-PTCD1, ATP5MG, ATP5MJ, ATP5MK, ATP5PB, ATP5PD, ATP5PF, ATP5PO, ATP6V0A1, ATP6V0A4, ATP6V0B, ATP6V0C, ATP6V0D1, ATP6V0D1-DT, ATP6V0E2, ATP6V0E2-AS1, ATP6V1A, ATP6V1D, ATP6V1E2, ATP6V1G1, ATP6V1G2, ATP6V1G2-DDX39B,
ATP6V1H, ATP7A, ATP7B, ATP8A1, ATP8A2P2, ATP8B1, ATP8B1-AS1, ATP8B2, ATP8B3, ATP9B, ATPAF1, ATPAF2, ATPSCKMT, ATR, ATRN, ATRNL1, ATXN1, ATXN1L, ATXN2, ATXN2-AS, ATXN2L, ATXN3, ATXN7L1, ATXN7L2, AUNIP,
AUP1, AURKA, AURKAIP1, AUTS2, AVL9, AVPI1, AVPR2, AXDND1, AXIN2, AXL, AZI2, AZIN1, AZIN2, B3GALNT1, B3GALNT2, B3GALT4, B3GAT3, B4GALNT4, B4GALT1, B4GALT4, B4GALT5, B4GALT7, B9D1, B9D2, BABAM1,
BABAM2, BACC1, BACH2, BAD, BAG1, BAG3, BAG6, BAHCC1, BAIAP2, BAIAP2-DT, BANCR, BANF1, BANK1, BANP, BAP1, BARD1, BARHL1, BATF, BAX, BAZ1A, BAZ1B, BAZ2A, BAZ2B, BBIP1, BBLN,
BBOF1, BBOX1, BBS1, BBS12, BBS4, BBS5, BBS9, BCAN-AS2, BCAP29, BCAP31, BCAR1, BCAR3, BCAR4, BCAS1, BCAS2, BCAS3, BCAT2, BCCIP, BCDIN3D-AS1, BCKDK, BCL10, BCL2L1, BCL2L12, BCL2L13, BCL2L2,
BCL2L2-PABPN1, BCL3, BCL6, BCL7A, BCL7B, BCL7C, BCL9, BCL9L, BCLAF1, BCO1, BCO2, BCOR, BCS1L, BCYRN1, BDH1, BDKRB1, BDNF-AS, BDP1, BECN1, BEND3, BET1, BET1L, BFAR, BFSP1, BHLHE40,
BHLHE40-AS1, BHLHE41, BICD2, BICDL1, BICRAL, BIN1, BIN3, BIRC5, BIRC6, BIVM, BLMH, BLNK, BLOC1S1, BLOC1S2, BLOC1S6, BLTP1, BLTP2, BLTP3B, BLTP3B-DT, BLVRA, BLVRB, BLZF1, BMAL1, BMERB1, BMF,
BMI1, BMP1, BMP2K, BMP2K-DT, BMPR1A, BMPR1B, BMS1, BMS1P4, BMS1P4-AGAP5, BNC2, BNIP2, BNIP3, BNIP3L, BNIPL, BOD1, BOLA1, BORCS8, BPGM, BPNT1, BPNT2, BPTF, BRAF, BRAT1, BRCA1, BRCC3,
BRD10, BRD2, BRD3, BRD3OS, BRD7, BRD8, BRD9, BRF1, BRF2, BRI3, BRINP3, BRINP3-DT, BRIP1, BRIX1, BRMS1, BRMS1L, BRPF1, BRPF3, BRSK1, BRWD1, BSCL2, BSDC1, BSG, BTAF1, BTBD1,
BTBD10, BTBD19, BTBD3, BTBD9, BTG2, BTG2-DT, BTG3, BTK, BTN2A1, BTN3A3, BTRC, BUB1, BUB1B, BUB3, BUD13, BUD13-DT, BUD31, BX323046.1, BZW1, BZW2, C11orf52, C11orf58, C11orf68, C11orf71, C11orf86,
C11orf96, C12orf43, C12orf57, C12orf75, C12orf76, C13orf46, C14orf119, C14orf93, C15orf62, C16orf46, C17orf100, C17orf114, C17orf58, C18orf32, C19orf25, C19orf33, C19orf38, C19orf44, C19orf47, C19orf53, C1GALT1C1, C1orf105, C1orf116, C1orf159, C1orf167,
C1orf174, C1orf21, C1orf226, C1orf52, C1orf53, C1orf54, C1orf74, C1QBP, C1QL4, C1QTNF1, C1QTNF6, C1RL, C20orf96, C21orf58, C21orf91, C22orf23, C2CD2L, C2CD3, C2CD4D, C2CD5, C2orf15, C2orf42, C2orf69, C2orf76, C2orf92,
C3orf62, C4BPB, C4orf33, C4orf36, C4orf46, C5AR1, C5AR2, C5orf24, C5orf34, C6orf118, C6orf120, C6orf132, C6orf136, C6orf52, C6orf62, C6orf89, C7orf25, C7orf57, C8orf34, C8orf44, C8orf58, C8orf76, C8orf82, C9orf152, C9orf163,
C9orf43, C9orf72, C9orf78, CA11, CA12, CA13, CA2, CA5BP1, CA8, CAB39L, CABCOCO1, CABIN1, CABLES1, CABLES2, CABYR, CACHD1, CACNA1A, CACNA1D, CACNA2D1, CACNB1, CACNG6, CACTIN, CACTIN-AS1, CACUL1, CACYBP,
CAD, CAGE1, CALB1, CALCOCO1, CALD1, CALHM3, CALM1, CALM2, CALM3, CALR3, CAMK1D, CAMK2A, CAMK2D, CAMKK1, CAMKMT, CAMLG, CAMSAP2, CAMTA1, CAMTA2, CAND1, CANX, CAP1, CAP1P2, CAPG, CAPN1,
CAPN1-AS1, CAPN13, CAPN14, CAPN15, CAPN2, CAPN8, CAPNS1, CAPRIN1, CAPRIN2, CAPS, CAPS2, CAPZA1, CAPZA2, CAPZB, CARD10, CARD14, CARD8, CARD8-AS1, CARHSP1, CARHSP1-DT, CARMIL1, CARMIL2, CARNMT1, CARS1, CARS2,
CASC11, CASC18, CASC2, CASC3, CASC9, CASD1, CASK, CASKIN2, CASP10, CASP2, CASP3, CASP7, CASP8, CASP9, CASQ1, CAST, CASTOR3P, CASZ1, CAT, CATSPER2P1, CATSPERD, CATSPERG, CAV1, CAV2, CAV2-DT,
CAVIN1, CBARP, CBFA2T2, CBLB, CBLL1, CBLN2, CBLN3, CBX3, CBX4, CBX6, CBX7, CBX8, CBY1, CC2D1B, CC2D2A, CCAR1, CCAR2, CCDC102B, CCDC106, CCDC107, CCDC112, CCDC117, CCDC12, CCDC121, CCDC124,
CCDC126, CCDC138, CCDC14, CCDC144A, CCDC144CP, CCDC146, CCDC148, CCDC15, CCDC150, CCDC157, CCDC159, CCDC160, CCDC163, CCDC167, CCDC171, CCDC174, CCDC18, CCDC183, CCDC184, CCDC190, CCDC191, CCDC192, CCDC198, CCDC28A, CCDC28A-AS1,
CCDC3, CCDC30, CCDC32, CCDC33, CCDC34, CCDC40, CCDC43, CCDC47, CCDC57, CCDC59, CCDC61, CCDC7, CCDC71, CCDC74A, CCDC77, CCDC78, CCDC8, CCDC82, CCDC83, CCDC85C, CCDC86, CCDC86P2, CCDC87, CCDC88A, CCDC88B,
CCDC88C, CCDC88C-DT, CCDC89, CCDC9, CCDC90B, CCDC91, CCDC92, CCDC97, CCDC9B, CCL2, CCL24, CCL26, CCM2, CCN1, CCN2, CCN5, CCNA1, CCNA2, CCNB1IP1, CCNB3, CCNC, CCND1, CCND3, CCNDBP1, CCNG1,
CCNG2, CCNH, CCNI, CCNJ, CCNK, CCNL1, CCNL2, CCNP, CCNT1, CCNT2, CCNY, CCNYL1, CCP110, CCPG1, CCR3, CCS, CCSAP, CCSER2, CCT4, CCT5, CCT6P3, CCT8, CD101-AS1, CD151, CD164,
CD180, CD22, CD24, CD274, CD276, CD2AP, CD2BP2, CD34, CD46, CD55, CD59, CD63, CD63-AS1, CD68, CD80, CD81, CD82, CD99P1, CDC123, CDC14A, CDC14B, CDC16, CDC20, CDC20-DT, CDC25B,
CDC25C, CDC26, CDC27, CDC34, CDC37, CDC40, CDC42BPB, CDC42BPG, CDC42EP3, CDC42EP4, CDC42EP5, CDC42SE1, CDC45, CDC50A, CDC5L, CDC6, CDC7, CDC73, CDCA2, CDCA3, CDCA4, CDCA5, CDCA7, CDCA7L, CDCA8,
CDH1, CDH13-AS2, CDH18, CDH26, CDH5, CDHR3, CDHR4, CDIN1, CDIP1, CDIPT, CDIPTOSP, CDK10, CDK11B, CDK12, CDK16, CDK19, CDK20, CDK2AP1, CDK2AP2, CDK4, CDK5, CDK5RAP1, CDK5RAP2, CDK5RAP3, CDK6,
CDK6-AS1, CDK7, CDK9, CDKL1, CDKL3, CDKN1B, CDKN2A, CDKN2AIP, CDKN2B-AS1, CDKN2C, CDKN2D, CDON, CDR2, CDR2-DT, CDS1, CDS2, CDT1, CDV3, CDYL, CDYL-AS1, CEACAM16-AS1, CEACAM19, CEACAM6, CEACAM7, CEBPA,
CEBPA-DT, CEBPB, CECR2, CELF1, CELF2, CELF3, CELF4, CELSR1, CELSR3, CEMP1, CENATAC, CENPA, CENPB, CENPC, CENPE, CENPF, CENPH, CENPI, CENPL, CENPN, CENPP, CENPS, CENPS-CORT, CENPT, CENPU,
CENPW, CEP112, CEP126, CEP128, CEP131, CEP135, CEP152, CEP162, CEP164, CEP19, CEP250, CEP290, CEP350, CEP41, CEP43, CEP44, CEP55, CEP57, CEP57L1, CEP63, CEP68, CEP70, CEP72, CEP76, CEP83,
CEP89, CEP95, CERS4, CERS5, CERT1, CES2, CFAP100, CFAP100-DT, CFAP119, CFAP126, CFAP144, CFAP157, CFAP184, CFAP20, CFAP206, CFAP20DC, CFAP210, CFAP221, CFAP251, CFAP263, CFAP276, CFAP298, CFAP298-TCP10L, CFAP36, CFAP410,
CFAP418, CFAP418-AS1, CFAP43, CFAP45, CFAP47, CFAP53, CFAP54, CFAP57, CFAP58, CFAP58-DT, CFAP61, CFAP68, CFAP69, CFAP70, CFAP73, CFAP74, CFAP77, CFAP90, CFAP92, CFAP96, CFAP97, CFAP99, CFDP1, CFL1, CFLAR,
CFLAR-AS1, CGGBP1, CGRRF1, CHAF1A, CHAMP1, CHCHD10, CHCHD3, CHCHD4, CHCHD5, CHCHD6, CHCHD7, CHCT1, CHD1, CHD2, CHD3, CHD4, CHD6, CHD7, CHD8, CHD9, CHD9NB, CHERP, CHFR, CHI3L1, CHIC2,
CHID1, CHILL1, CHLSN, CHML, CHMP1A, CHMP1B, CHMP3, CHMP4A, CHMP4B, CHMP5, CHMP6, CHN1, CHN2, CHODL, CHPF, CHPT1, CHRM1-AS1, CHRNA1, CHRNB1, CHRNB4, CHST11, CHST15, CHST3, CHST8, CHSY1,
CHTF18, CHTF8, CHUK, CHURC1, CHURC1-FNTB, CIAO1, CIAO2B, CIAO3, CIAPIN1, CIB1, CIB2, CIBAR2, CIC, CIITA, CIMAP1C, CIMAP3, CIMIP5, CIMIP6, CINP, CIP2A, CIPC, CIRBP, CISD1, CISD2, CISD3,
CISH, CITED2, CIZ1, CKAP5, CKS1B, CLASP1, CLASP2, CLBA1, CLCC1, CLCF1, CLCN2, CLCN3, CLCN6, CLCN7, CLCNKB, CLDN1, CLDN16, CLDN3, CLDN4, CLDN6, CLDN7, CLDND1, CLEC16A, CLEC4OP, CLHC1,
CLIC1, CLIC3, CLIC4, CLINT1, CLIP1, CLIP4, CLK1, CLK3, CLMB, CLMP, CLN5, CLN8, CLN8-AS1, CLNK, CLOCK, CLP1, CLPB, CLPP, CLPTM1, CLPTM1L, CLPX, CLRN3, CLSPN, CLSTN1, CLTA,
CLTB, CLTC, CLTCL1, CLU, CLUH, CLYBL, CMBL, CMC2, CMC4, CMIP, CMKLR2, CMTM3, CMTM7, CMTM8, CMTR2, CNBD2, CNDP2, CNEP1R1, CNGA4, CNIH1, CNIH2, CNIH3, CNIH4, CNKSR3, CNN1,
CNN2, CNN3, CNNM3, CNNM4, CNOT1, CNOT10, CNOT11, CNOT12, CNOT2, CNOT4, CNOT6, CNOT7, CNOT8, CNOT9, CNP, CNPPD1, CNPY2, CNPY4, CNTD1, CNTRL, CNTROB, COA1, COA3, COA4, COASY,
COBLL1, COG3, COG4, COG5, COG7, COG8, COL11A1, COL12A1, COL14A1, COL16A1, COL18A1, COL2A1, COL4A2, COL5A1, COL5A2, COL7A1, COL8A1, COL8A2, COLEC11, COLGALT1, COMMD1, COMMD2, COMMD6, COMMD7, COMMD9,
COMT, COMTD1, COP1, COPA, COPB2, COPB2-DT, COPE, COPRS, COPS2, COPS3, COPS4, COPS5, COPS7A, COPS7B, COPZ1, COQ10A, COQ10B, COQ2, COQ3, COQ4, COQ5, COQ6, COQ7, COQ7-DT, COQ8B,
COQ9, CORO1B, CORO1C, CORO2A, CORO6, CORO7, COTL1, COX10, COX10-DT, COX11, COX16, COX17, COX19, COX20, COX4I1, COX5A, COX6A1, COX6B1, COX7A2, COX7A2L, COX7B, COX7C, COXFA4, CP, CPAMD8,
CPAP, CPD, CPE, CPEB1, CPEB1-AS1, CPEB3, CPEB4, CPLANE2, CPLX3, CPNE1, CPNE2, CPNE7, CPOX, CPSF1, CPSF2, CPSF3, CPSF4, CPSF6, CPSF7, CRACD, CRACDL, CRADD, CRAMP1, CRAT, CRB2,
CRBN, CREB1, CREB3, CREB3L1, CREB3L4, CREB5, CREBBP, CREBL2, CREBRF, CREBZF, CRELD2, CREM, CRIM1, CRIM1-DT, CRIP1, CRIP2, CRIPT, CRISP3, CRK, CRKL, CRLF1, CRLF3, CRNKL1, CROCCP2, CROCCP3,
CRPPA, CRPPA-AS1, CRTAM, CRTC1, CRTC2, CRTC3, CRY1, CRY2, CRYAB, CRYBG1, CRYBG2, CRYM, CRYZ, CRYZL1, CRYZL2P, CRYZL2P-SEC16B, CS, CSAD, CSDC2, CSF2RB, CSGALNACT1-AS1, CSMD2, CSNK1D, CSNK1E, CSNK1G1,
CSNK1G2, CSNK2A1, CSNK2B, CSPP1, CSRNP1, CST5, CSTA, CSTB, CSTF1, CSTF2, CSTF3, CSTF3-DT, CSTPP1, CT62, CT66, CT69, CTBP1, CTBP1-AS, CTBP1-DT, CTBP2, CTCF, CTDNEP1, CTDP1, CTDSP1, CTDSP2,
CTDSPL2, CTH, CTIF, CTNNA1, CTNNA1-AS1, CTNNA2, CTNNAL1, CTNNB1, CTNNBIP1, CTNND1, CTNS, CTR9, CTSB, CTSE, CTSH, CTSV, CTTNBP2NL, CTU1, CTU2, CTXN1, CUEDC1, CUEDC2, CUL1, CUL2, CUL3,
CUL4A, CUL4B, CUTA, CWC27, CXADR, CXCL16, CXXC1, CXXC5, CYB561, CYB561D1, CYB561D2, CYB5A, CYB5D1, CYB5R4, CYBC1, CYBRD1, CYC1, CYCS, CYFIP1, CYGB, CYLD, CYP1A1, CYP1B1, CYP1B1-AS1, CYP20A1,
CYP2E1, CYP39A1, CYP46A1, CYP4B1, CYP4F12, CYP4F3, CYP51A1, CYP51A1-AS1, CYRIB, CYSRT1, CYSTM1, CYTH1, CYTH2, CYTOR, CZIB, CZIB-DT, DAAM1, DAB1, DAB2IP, DACH1, DAD1, DAG1, DAGLA, DAGLB, DALRD3,
DANCR, DAND5, DAP, DAP3, DAPK3, DARS1, DARS1-AS1, DAXX, DAZAP1, DBF4, DBF4B, DBI, DBNDD2, DBNL, DBP, DBR1, DBT, DCAF11, DCAF12, DCAF13, DCAF15, DCAF16, DCAF17, DCAF6, DCAF7,
DCAF8, DCAF8-DT, DCAKD, DCBLD1, DCDC1, DCDC2, DCK, DCLK2, DCLRE1B, DCLRE1C, DCP1A, DCP1B, DCPH1, DCTN2, DCTN3, DCTN5, DCTN6, DCTN6-DT, DCTPP1, DCUN1D2, DCUN1D3, DCUN1D4, DCUN1D5, DCXR, DCXR-DT,
DDA1, DDAH1, DDAH2, DDB2, DDC-AS1, DDHD2, DDI2, DDIAS, DDIT3, DDR1, DDRGK1, DDX1, DDX11L10, DDX11L17, DDX11L5, DDX17, DDX18, DDX19A, DDX19A-DT, DDX19B, DDX23, DDX25, DDX27, DDX39A, DDX39B,
DDX39B-AS1, DDX3X, DDX42, DDX46, DDX47, DDX49, DDX5, DDX51, DDX54, DDX55, DDX59, DDX59-AS1, DDX60L, DEAF1, DEDD, DELE1, DENND1A, DENND2B, DENND4C, DENND5B, DENND5B-AS1, DENND6A, DENND6A-DT, DENR, DEPDC1-AS1,
DEPDC4, DEPP1, DEPTOR, DERL3, DESI2, DET1, DFFA, DGAT1, DGAT2, DGAT2-DT, DGKA, DGKD, DGKZ, DGLUCY, DGUOK, DHCR24, DHCR7, DHCR7-DT, DHDDS, DHFR, DHFR2, DHPS, DHRS1, DHRS12, DHRS13,
DHRS3, DHRS4-AS1, DHRS7, DHTKD1, DHX16, DHX29, DHX30, DHX32, DHX33, DHX37, DHX38, DHX57, DHX8, DHX9, DIABLO, DIAPH1, DIAPH1-AS1, DICER1, DICER1-AS1, DIDO1, DIP2A, DIP2C, DIP2C-AS1, DIPK1A, DIPK1C,
DIPK2A, DISP2, DISP3, DIXDC1, DKK3, DKKL1, DLAT, DLG1, DLG4, DLG5, DLGAP4, DLGAP4-AS1, DLL1, DLST, DLX2, DLX2-DT, DLX3, DLX4, DMAC2L, DMAP1, DMKN, DMRTC2, DMTF1, DMTF1-AS1, DMWD,
DMXL1, DNAAF1, DNAAF10, DNAAF11, DNAAF19, DNAAF2, DNAAF3, DNAAF4, DNAAF4-CCPG1, DNAAF6, DNAAF8, DNAH11, DNAH12, DNAH3, DNAH6, DNAH7, DNAI1, DNAI4, DNAI7, DNAJA1, DNAJA2, DNAJA2-DT, DNAJA3, DNAJA4, DNAJB1,
DNAJB11, DNAJB12, DNAJB13, DNAJB2, DNAJB4, DNAJB5, DNAJB5-DT, DNAJB6, DNAJB8, DNAJB9, DNAJC1, DNAJC10, DNAJC11, DNAJC14, DNAJC16, DNAJC17, DNAJC18, DNAJC19, DNAJC21, DNAJC24, DNAJC25, DNAJC25-GNG10, DNAJC27, DNAJC27-AS1, DNAJC28,
DNAJC5, DNAJC5B, DNAJC6, DNAJC7, DNAJC9, DNAJC9-AS1, DNAL1, DNAL4, DNALI1, DNASE1, DNASE2, DNM1, DNM1L, DNM2, DNMBP, DNMT1, DNMT3A, DNPEP, DNPEP-AS1, DNPH1, DNTTIP1, DNTTIP2, DOCK4, DOCK5, DOCK6,
DOCK7-DT, DOCK8, DOHH, DOK1, DOK4, DOK6, DOK7, DOLK, DOLPP1, DONSON, DOP1A, DOP1B, DORIP1, DOT1L, DPAGT1, DPCD, DPF1, DPH1, DPH2, DPH3, DPH5, DPH5-DT, DPH6, DPH7, DPM1,
DPM3, DPP3, DPP9, DPPA2, DPY19L1, DPY19L2P2, DPY19L3, DPY19L3-DT, DPY19L4, DPYD, DPYSL2, DR1, DRAM1, DRAP1, DRAXIN, DRC1, DRC10, DRC12, DRC2, DRC3, DRC4, DRC7, DRC8, DRC9, DRG1,
DRG2, DSCAM-AS1, DSE, DSP, DSP-AS1, DST, DSTN, DSTYK, DTD2, DTHD1, DTL, DTNA, DTNBP1, DTWD1, DTX2P1-UPK3BP1-PMS2P11, DTX3, DTYMK, DUS1L, DUS2, DUS3L, DUS4L, DUSP1, DUSP10, DUSP14, DUSP15,
DUSP16, DUSP18, DUSP2, DUSP22, DUSP28, DUSP29, DUSP3, DUSP4, DUSP5, DUSP6, DUSP8, DUT, DUT-AS1, DVL2, DVL3, DXO, DYM, DYNC1H1, DYNC1LI2, DYNC1LI2-DT, DYNC2H1, DYNC2I1, DYNC2I2, DYNC2LI1, DYNLL1,
DYNLL2, DYNLL2-DT, DYNLRB1, DYNLRB2, DYNLT1, DYNLT2, DYNLT2B, DYNLT4, DYRK1A, DYRK1B, DYRK2, DYRK3, DZANK1, DZIP1L, DZIP3, E2F3, E2F4, E2F5, E2F6, E2F8, E4F1, EARS2, EBAG9, EBF3, EBNA1BP2,
EBPL, ECD, ECH1, ECI1, ECI2, ECI2-DT, ECPAS, ECSIT, ECT2, EDC3, EDC4, EDEM1, EDN1, EDRF1, EDRF1-DT, EEA1, EED, EEF1A1, EEF1AKMT2, EEF1AKMT3, EEF1D, EEF1DP1, EEF1E1, EEF1G, EEF2K,
EEF2KMT, EEFSEC, EEIG1, EEIG2, EEPD1, EFCAB10, EFCAB11, EFCAB12, EFCAB14, EFCAB6, EFCAB6-DT, EFCAB7, EFHB, EFHC1, EFHD1, EFL1, EFNA1, EFNA3, EFNB1, EFNB2, EFNB3, EFR3B, EFTUD2, EGF, EGILA,
EGLN2, EGOT, EGR1, EGR2, EGR3, EGR4, EHBP1, EHBP1L1, EHD1, EHD2, EHD3, EHD4, EHD4-AS1, EHF, EHMT1, EHMT2, EI24, EID2B, EID3, EIF1, EIF1AD, EIF1AX, EIF1B, EIF2A, EIF2AK2,
EIF2AK3, EIF2AK3-DT, EIF2AK4, EIF2B1, EIF2B2, EIF2B3, EIF2B4, EIF2B5, EIF2D, EIF2S1, EIF2S2, EIF2S3, EIF3B, EIF3D, EIF3E, EIF3F, EIF3G, EIF3H, EIF3I, EIF3M, EIF4A1, EIF4A2, EIF4A3, EIF4B, EIF4E2,
EIF4ENIF1, EIF4G1, EIF4G3, EIF4H, EIF5, EIF5A, EIF5B, EIF6, ELAC1, ELAC2, ELANE, ELAPOR1, ELAVL1, ELF1, ELF2, ELF3, ELF4, ELF5, ELK1, ELK2AP, ELK4, ELL, ELL2, ELL3, ELMO1,
ELMO2, ELMOD2, ELMOD3, ELOB, ELOC, ELOVL1, ELOVL2, ELOVL2-AS1, ELOVL5, ELP1, ELP2, ELP3, ELP5, ELP6, EMC1-AS1, EMC3, EMC4, EMC6, EMC8, EMD, EME1, EME2, EMG1, EMG1-1, EMID1
